microRNA set: cytoplasmic side of apical plasma membrane (GO:0098592)
Species: Homo sapiens
Database: miEAA, GO Annotations indirect mature

microRNAs (76):
hsa-miR-1-5p, hsa-miR-101-3p, hsa-miR-106b-5p, hsa-miR-1180-3p, hsa-miR-1236-3p, hsa-miR-1238-3p, hsa-miR-124-3p, hsa-miR-1257, hsa-miR-130b-5p, hsa-miR-141-5p, hsa-miR-149-5p, hsa-miR-17-5p, hsa-miR-183-5p, hsa-miR-184, hsa-miR-186-5p, hsa-miR-18a-5p, hsa-miR-19a-3p, hsa-miR-19b-3p, hsa-miR-204-5p, hsa-miR-205-5p, hsa-miR-20a-5p, hsa-miR-20b-5p, hsa-miR-2114-3p, hsa-miR-222-3p, hsa-miR-2276-5p,
hsa-miR-25-3p, hsa-miR-27a-3p, hsa-miR-27b-3p, hsa-miR-3123, hsa-miR-3124-3p, hsa-miR-3145-5p, hsa-miR-3183, hsa-miR-3191-5p, hsa-miR-328-3p, hsa-miR-335-5p, hsa-miR-3622b-5p, hsa-miR-3660, hsa-miR-3677-5p, hsa-miR-4294, hsa-miR-4421, hsa-miR-4526, hsa-miR-4723-3p, hsa-miR-4766-5p, hsa-miR-4768-5p, hsa-miR-501-5p, hsa-miR-508-5p, hsa-miR-5197-3p, hsa-miR-519d-3p, hsa-miR-520a-5p, hsa-miR-525-5p,
hsa-miR-5699-3p, hsa-miR-593-3p, hsa-miR-615-3p, hsa-miR-642a-5p, hsa-miR-6515-3p, hsa-miR-660-3p, hsa-miR-670-3p, hsa-miR-6719-3p, hsa-miR-6728-3p, hsa-miR-6730-3p, hsa-miR-6748-3p, hsa-miR-6769b-3p, hsa-miR-6780a-3p, hsa-miR-6791-3p, hsa-miR-6809-3p, hsa-miR-6818-3p, hsa-miR-6818-5p, hsa-miR-6823-3p, hsa-miR-6829-3p, hsa-miR-6833-3p, hsa-miR-6881-3p, hsa-miR-6892-3p, hsa-miR-6895-3p, hsa-miR-7111-3p, hsa-miR-92a-3p,
hsa-miR-93-5p
